Gene list: proline transport (GO:0015824)
Species: Drosophila melanogaster
Database: FlyEnrichr library GO Biological Process GeneRIF
Set type: genes linked to the term through PubMed papers that mention both

Genes (15):
- Aplip1 (APPL-interacting protein 1)
- Art1 (Arginine methyltransferase 1)
- caz (cabeza)
- Cdk4 (Cyclin-dependent kinase 4)
- CycD (Cyclin D)
- fray (frayed)
- mRpL12 (mitochondrial ribosomal protein L12)
- msl-1 (male-specific lethal 1)
- msl-2 (male-specific lethal 2)
- Ncc69 (sodium chloride cotransporter 69)
- Rbp (RIM-binding protein)
- sima (similar)
- Snap29 (Synaptosomal-associated protein 29kDa)
- trpl (transient receptor potential-like)
- Wnk (Wnk kinase)
